# BMS-488516

Organism: Homo sapiens
Source: Probes & Drugs

Targets (17):
- PRKCE (protein kinase C epsilon): biochemical pActivity 4.68
- ITK (IL2 inducible T cell kinase): biochemical pActivity 7.02; cellular pActivity 6.18
- FYN (FYN proto-oncogene, Src family tyrosine kinase): biochemical pActivity 5.07
- PRKCI (protein kinase C iota): biochemical pActivity 4.68
- PRKCD (protein kinase C delta): biochemical pActivity 4.68
- PRKD1 (protein kinase D1): biochemical pActivity 4.68
- PRKCA (protein kinase C alpha): biochemical pActivity 4.68
- PRKCG (protein kinase C gamma): biochemical pActivity 4.68
- LCK (LCK proto-oncogene, Src family tyrosine kinase): biochemical pActivity 4.57
- PRKCB (protein kinase C beta): biochemical pActivity 4.68
- PRKCQ (protein kinase C theta): biochemical pActivity 4.68
- GSK3B (glycogen synthase kinase 3 beta): biochemical pActivity 4.32
- CDK2 (cyclin dependent kinase 2): biochemical pActivity 5.48
- PRKCZ (protein kinase C zeta): biochemical pActivity 4.68
- INSR (insulin receptor): biochemical pActivity 5.36
- PRKD3 (protein kinase D3): biochemical pActivity 4.68
- PRKCH (protein kinase C eta): biochemical pActivity 4.68
